TG(16:0/20:3n6/20:5(5Z,8Z,11Z,14Z,17Z))
Homo sapiens, Harmonizome dataset HMDB Metabolites of Enzymes

Link: http://www.hmdb.ca/metabolites/HMDB44357
Set type: metabolite
Association: protein-metabolite associations by manual literature curation
Measurement: association by literature curation

Genes (34):
- APOA1 (apolipoprotein A1)
- APOA4 (apolipoprotein A4)
- APOA5 (apolipoprotein A5)
- APOB (apolipoprotein B)
- APOC3 (apolipoprotein C3)
- APOE (apolipoprotein E)
- CD36 (CD36 molecule (CD36 blood group))
- CEL (carboxyl ester lipase)
- CES1 (carboxylesterase 1)
- CETP (cholesteryl ester transfer protein)
- CPT1A (carnitine palmitoyltransferase 1A)
- CPT1B (carnitine palmitoyltransferase 1B)
- CPT2 (carnitine palmitoyltransferase 2)
- DGAT1 (diacylglycerol O-acyltransferase 1)
- DGAT2 (diacylglycerol O-acyltransferase 2)
- LIPA (lipase A, lysosomal acid type)
- LIPC (lipase C, hepatic type)
- LIPE (lipase E, hormone sensitive type)
- LIPF (lipase F, gastric type)
- LIPG (lipase G, endothelial type)
- LPL (lipoprotein lipase)
- MGLL (monoglyceride lipase)
- MOGAT1 (monoacylglycerol O-acyltransferase 1)
- MOGAT2 (monoacylglycerol O-acyltransferase 2)
- MOGAT3 (monoacylglycerol O-acyltransferase 3)
- MTTP (microsomal triglyceride transfer protein)
- P4HB (prolyl 4-hydroxylase subunit beta)
- PLB1 (phospholipase B1)
- PNLIP (pancreatic lipase)
- PNLIPRP1 (pancreatic lipase related protein 1)
- PNLIPRP2 (pancreatic lipase related protein 2 (gene/pseudogene))
- PNPLA3 (patatin like domain 3, 1-acylglycerol-3-phosphate O-acyltransferase)
- PNPLA4 (patatin like domain 4, phospholipase and triacylglycerol lipase)
- SLC27A1 (solute carrier family 27 member 1)
